Gene set: GOLGI APPARATUS SUBCOMPARTMENT
Species: Homo sapiens
Database: Enrichr library COMPARTMENTS Curated 2025
Set type: proteins located in a subcellular compartment
Resource: https://compartments.jensenlab.org/Search

Genes (310):
AFTPH, AKAP9, AKR1B10, AP1AR, AP1B1, AP1G1, AP1M1, AP1M2, AP1S1, AP1S2, AP1S3, AP4B1, AP4E1, AP4M1, AP4S1, APP, ARAP1, ARFGEF1, ARFGEF2, ARFIP1, ARFIP2, ARFRP1, ARL5A, ARL5B, ARL5C,
ASAP1, ASAP2, ATG9A, ATG9B, ATP2C1, ATP2C2, ATP7A, ATP7B, ATP8A1, ATP8B1, ATP8B2, ATP8B3, ATP8B4, ATP9A, ATP9B, ATXN2, AZIN2, B3GALT6, B4GALT1, B4GALT2, B4GALT3, B4GALT7, BACE1, BACE2, BAIAP3,
BCL11B, BICD1, BIRC6, BOK, BPNT2, CA4, CABP7, CALN1, CBY1, CCDC186, CCDC91, CD74, CERKL, CHAC1, CHID1, CHST1, CHST2, CHST3, CHST4, CHST5, CHST6, CHST7, CIMAP3, CLASP2, CLBA1,
CLIP3, CLN3, CLTA, CLTC, CLTCL1, CLVS1, CLVS2, CNST, COG1, COG2, COG3, COG4, COG5, COG6, COG7, COG8, CORO7-PAM16, CRACR2A, DENND5A, DNAAF6, DOP1A, DOP1B, DPY30, EIPR1, FAM91A1,
FCMR, FURIN, FUT2, FUT4, FUT5, FUT7, FUT9, FZR1, GALNT1, GALNT2, GBA1, GCC1, GCC2, GCNT1, GGA1, GGA2, GGA3, GNAS, GOLGA1, GOLGA2, GOLGA3, GOLGA4, GOLGA6A, GOLGA6B, GOLGA6C,
GOLGA6D, GOLGA7, GOLGA8A, GOLGA8B, GOLGA8F, GOLGA8H, GOLGA8J, GOLGA8K, GOLGA8M, GOLGA8N, GOLGA8O, GOLGA8Q, GOLGA8R, GOLGA8S, GOLGA8T, GOLGB1, GOLPH3, GOLPH3L, GOLT1A, GOSR1, GPER1, GPHRA, GPR108, GRN, GSAP,
HID1, HLA-A, HLA-DPA1, HLA-DQA1, HLA-DQA2, HLA-DQB2, HLA-DRA, HLA-DRB1, HLA-DRB3, HLA-DRB5, HOOK2, HTR7, IGF2R, INPP5K, KIF13A, KLHL20, LAMP2, LGR5, LGR6, LLGL1, LPCAT2, LYSET, M6PR, MAN2A1, MARCHF1,
MARCHF4, MARCHF9, MGAT4A, MGAT4B, MGAT4D, MLANA, MMP12, MMP24, MS4A6A, MS4A6E, MS4A7, MYO18A, NBEA, NDST1, NECAB3, NSF, NSG1, NSG2, OCRL, OPTN, OSBP, PCSK4, PCSK5, PCSK7, PHETA1,
PHETA2, PI4K2A, PI4K2B, PICK1, PIK3C2A, PLD4, PLEKHA3, PLEKHA8, PLEKHJ1, PLK3, PLPP3, POSTN, PRKD1, PTGES2, RAB10, RAB11A, RAB11FIP3, RAB13, RAB14, RAB21, RAB27B, RAB29, RAB30, RAB31, RAB32,
RAB34, RAB38, RAB3IP, RAB43, RAB6A, RAB7B, RAB8A, RAB9A, RABEPK, RBFOX1, RELCH, RGPD1, RGS20, RHOBTB3, RIC1, RNASE1, SCAMP1, SCAMP2, SCAMP3, SCAMP4, SCAMP5, SGMS1, SLC11A2, SLC24A5, SLC2A4,
SLC30A5, SLC30A6, SLC30A7, SLC39A9, SLC66A2, SLC9A7, SLC9A8, SMPD4, SNX9, SORL1, ST3GAL1, ST3GAL3, ST3GAL4, STX10, STX16, STX6, STX8, SYS1, SYT12, TAS2R16, TBC1D23, TEPSIN, TGFBI, TGOLN2, TJAP1,
TMBIM4, TMEM115, TMEM165, TMEM230, TMEM59, TMEM79, TMEM87A, TRAPPC4, TRAPPC6A, TRAPPC6B, TRAPPC9, USO1, USP6NL, VAMP2, VAMP3, VAMP4, VAMP7, VPS13B, VPS51, VPS52, VPS53, VPS54, VRK1, VTI1A, WDR11,
WIPI1, WLS, XYLT1, YIPF1, YIPF2, YIPF4, YIPF5, YIPF6, YIPF7, ZFYVE1
